PMC2898443__F1
Homo sapiens, Harmonizome dataset PFOCR Pathway Figure Associations 2024

The eukaryotic 80 S initiation pathway (Pathway Figure Optical Character Recognition, )

Study: PMC2898443
Link: https://pfocr.wikipathways.org/figures/PMC2898443__F1.html
Set type: pathway
Association: protein-pathway associations extracted from figures in published literature
Measurement: association by literature curation

Genes (7):
EIF4B EIF4H EIF5 EIF5B ELF2 ELF3 ELF5
